Organism: Macaca mulatta
Source: Gene Ontology annotations
Aspect: molecular function
Evidence codes: IEA electronic annotation

Genes annotated directly: enables, IEA (7):
- A0A1D5QI20
- A0A5F7ZXV8
- KDM1A (lysine demethylase 1A)
- KDM4A (lysine demethylase 4A)
- KDM4B (lysine demethylase 4B)
- KDM4C (lysine demethylase 4C)
- KDM4D (lysine demethylase 4D)

GO term: histone H3K9me2/H3K9me3 demethylase activity
Catalysis of the removal of a methyl group from a tri or a dimethyl-lysine residue at position 9 of the histone H3 protein. This is a dioxygenase reaction that is dependent on Fe(II) and 2-oxoglutarate.
Identifier: GO:0140684
Synonyms: histone H3-tri/dimethyl-lysine-9 demethylase activity
Parent terms: is a 2-oxoglutarate-dependent dioxygenase activity; is a histone H3K9 demethylase activity
